Pathway: Unwinding of DNA
Species: Rattus norvegicus
Database: Reactome, Enrichment Map gene sets
Identifier: 10184785
Note: members projected from human orthologs

Genes (4):
Gins4, Gins3, Gins1, Gins2
